GO term: GMP metabolic process
Species: Bos taurus
Database: Gene Ontology annotations
Description: The chemical reactions and pathways involving GMP, guanosine monophosphate.
Identifier: GO:0046037
Synonyms: GMP metabolism
Parent terms: is a purine ribonucleotide metabolic process; is a purine ribonucleoside monophosphate metabolic process
Child terms with annotated genes: GMP biosynthetic process (12); GMP catabolic process (4)
Aspect: biological process
Evidence codes: IBA biological aspect of ancestor; IDA direct assay; IEA electronic annotation; ISS sequence or structural similarity

Genes annotated directly (3):
- GMPR2 (guanosine monophosphate reductase 2): involved in, IEA; ISS
- GUK1 (guanylate kinase 1): involved in, IEA
- NT5C2 (5'-nucleotidase, cytosolic II): involved in, IDA PMID:9371705; IBA

Further genes annotated to more specific terms (15):
- ADA (adenosine deaminase)
- ADSL (adenylosuccinate lyase)
- AMPD1 (adenosine monophosphate deaminase 1)
- ATIC (5-aminoimidazole-4-carboxamide ribonucleotide formyltransferase/IMP cyclohydrolase)
- E1BA06
- GART (phosphoribosylglycinamide formyltransferase, phosphoribosylglycinamide synthetase, phosphoribosylaminoimidazole synthetase)
- GDA (guanine deaminase)
- GMPS (guanine monophosphate synthase)
- HPRT1 (hypoxanthine phosphoribosyltransferase 1)
- IMPDH1 (inosine monophosphate dehydrogenase 1)
- IMPDH2 (inosine monophosphate dehydrogenase 2)
- PDE2A (phosphodiesterase 2A)
- PFAS (phosphoribosylformylglycinamidine synthase)
- PPAT (phosphoribosyl pyrophosphate amidotransferase)
- URAD (ureidoimidazoline (2-oxo-4-hydroxy-4-carboxy-5-) decarboxylase)
